PMC8070612-thoraxjnl-2020-214986supp005.xlsx-PDGFRA Donor Vs IPF-PDGFRA PDGFRA
Homo sapiens, Enrichr library Rummagene kinases

Study: PMC8070612
Set type: gene sets mined from supplementary tables of open-access papers
Resource: https://rummagene.com/

Genes (310):
A2M, ABCG2, ABHD2, ACADVL, ACE, ACSL1, ADAM10, ADAMTS2, ADGRG3, ADM, ADPRH, AGTPBP1, ALDH1A2, AMPH, ANGPTL4, ANKRD29, AQP3, ARHGAP31, ARID3B, ARID5B, ARL4C, ASAP1, ATF3, ATP1B1, ATP2B4,
ATP6V0D2, B3GNT7, BCL2L11, BCL3, CA12, CA2, CALM3, CBLB, CCL22, CCND1, CCR5, CD163, CD276, CD36, CD4, CD48, CD9, CD93, CDCP1, CDKN1B, CHI3L1, CHIT1, CIRSR, CLCF1, CLDN23,
CLEC4E, CLEC5A, CORO1A, CRIP1, CRISPLD2, CSF1, CTSK, CYBB, DAAM2, DCN, DCSTAMP, DDIT4, DDX3Y, DENND11, DHCR24, DHRS9, DNAJB1, DNAJC5B, DOP1B, DPYD, DPYSL2, DST, EBI3, ECM1, EDNRB,
EGR2, EHD1, EMB, EPB41L1, EPB41L2, EPS8, EREG, ETS2, EVI2A, EVL, F13A1, FABP5, FABP5P3, FAH, FAIM, FAM193B, FAM20C, FARP1, FBLN5, FBP1, FCGR1A, FCGR1BP, FCMR, FDX1, FGD5,
FKBP5, FLT1, FLT3, FN1, FNIP2, FOLR2, FOLR3, FPR1, FRMD4B, FRRS1, FXYD6, FXYD6P3, G0S2, GALM, GBP1, GBP2, GBP3, GGTA1, GLT1D1, GM2A, GNPTAB, GPC4, GPNMB, GPR141, GSN,
GZF1, H1-4, H2AC7, H2BC13, H2BC5, H3C13, H3C14, H3C15, HACD4, HCLS1, HECA, HELB, HK2, HLA-DOA, HPGDS, HS3ST2, HSD3B7, HTRA4, IFITM1, IFITM3, IL18R1, IL1B, IL1R1, IL1R2, IL2RG,
IRAK3, ITGA6, JAKMIP2, KIAA0930, KLF13, LAMB1, LIMA1, LITAF, LPL, LRCH1, LTA4H, LXN, LY75, LY75-CD302, LYVE1, MASTL, METTL9, MFGE8, MFSD12, MFSD6, MITF, MKI67, MMP12, MMP2, MMP7,
MMP9, MPC2, MRAS, MREG, MTSS1, MXD1, MYD88, MYO1D, MYO1E, MYOF, NAAA, NAIP, NIBAN1, NISCH, NLRP3, NMRK1, NPC1, NPHP3, NQO2, NRP1, NRP2, NUSAP1, OAS3, OLFML2B, P2RX7,
PALLD, PBX3, PCED1A, PCK2, PDE4B, PEA15, PGC, PGS1, PIEZO1, PIK3CG, PLA2G2A, PLXNB2, PNN, PPBP, PREX1, PRIM1, PRKACB, PRKCE, PROS1, PRXL2A, PSTPIP2, PTGER2, PTMS, PTTG1, PTTG2,
PTTG3P, PTX3, RAC2, RAPH1, RARRES1, RASAL2, RASSF2, RGCC, RHOH, RIPOR2, RNASE2, RNASE3, RNF19B, RNF24, RPS4X, RRM1, RRM2, S100A8, SAT1, SCIN, SDC2, SEC61A2, SEL1L3, SELENON, SEMA4B,
SEMA4D, SEPTIN11, SERINC5, SFTPA1, SFTPA2, SFTPC, SGK1, SH3PXD2B, SIGLEC10, SIGLEC11, SIGLEC14, SIGLEC16, SIGLEC5, SLAMF7, SLC11A1, SLC17A5, SLC25A37, SLC28A3, SLC29A3, SLC37A2, SLC39A11, SLC44A2, SLC9A6, SOCS3, SPARC,
SPINT1, SPP1, SRD5A3, ST3GAL5, ST8SIA4, STING1, STMN1, SULT1B1, TBC1D1, TBXAS1, TDRD3, TFCP2L1, TFPI, TGFBI, TGM2, TIMP3, TLR2, TM4SF19, TP53I11, TPST1, TPX2, TREM2, TRPV2, TUBA4A, UBALD2,
UBE2C, UGCG, UIMC1, VIM, VKORC1L1, VSIR, VWA8, WARS1, ZBTB34, ZHX2
